Organism: Schizosaccharomyces pombe
Source: PomBase single-locus phenotype annotations

Genes whose perturbation gives this phenotype (1):
- ams2 (GATA-type transcription factor Ams2): ams2delta (deletion, transcript expression level) PMID:17452352; ams2delta (deletion, transcript expression level) PMID:27901072; ams2-MZF (amino_acid_mutation, Not assayed or wild type, transcript expression level) PMID:27901072

Phenotype: decreased level of histone gene mRNA during mitotic S phase
A cell phenotype observed in the vegetative growth phase of the life cycle in which the amount of one or more histone RNAs measured in a cell is lower than normal (i.e. lower than observed in wild-type cells) during S phase of the mitotic cell cycle. Histone RNAs are transcribed from genes encoding histones.
Identifier: FYPO:0006412
Synonyms: decreased level of histone gene mRNA during S phase of mitotic cell cycle; decreased level of histone gene RNA during mitotic S phase; decreased level of histone gene transcripts during mitotic S phase; reduced level of histone gene mRNA during mitotic S phase
Parent terms: is a decreased level of histone gene mRNA during vegetative growth
